# hsa-miR-638

Organism: Homo sapiens
Source: Enrichr library TargetScan microRNA 2017
Set type: predicted targets of a microRNA
Resource: http://www.targetscan.org/

Genes (1269):
DCAF7, LPCAT2, DAZAP1, MYCBP, TKFC, EPHX3, NIBAN1, GZF1, ADD1, MC2R, PRKAB2, ACVRL1, SIN3B, PTPRT, PGK1, ANAPC16, ZNF185, MMP25, TMOD2, ABAT, CELF2, IQSEC1, TCERG1L, RTL6, PDCD1LG2,
PDAP1, PFKFB4, GPI, SHISA9, TRAK1, CDK2, DDX31, UTRN, DACT3, REST, CDH23, ITGA3, PRPF40A, SNCB, PPP6C, CDCA8, MBOAT2, DLGAP3, RND2, BAIAP2, ACOX1, UBR2, TRAF3, MTMR3, PRDM15,
IFNG, CNTNAP2, CCDC22, JMJD6, HLF, GLG1, RAP1GAP2, MANBAL, CCNJ, ZNF711, PDLIM5, PBXIP1, ADGRG5, DICER1, SMAP2, MCTS1, SNX22, HIPK2, CUX1, EHD3, KCNB1, CCL11, ADCY6, ACSL5, LRRC32,
SRGAP1, FBN1, ITCH, ACTN3, APLP2, ATXN1L, SNX21, ADAM12, B3GAT1, FOXK2, CPLX2, EZR, SLC46A3, ZNF324B, FARSB, CELF4, SUDS3, GIMAP1-GIMAP5, LMO4, CABLES2, ILDR1, LDLR, CCDC144A, RALGAPA2, GAS7,
MPIG6B, ALDH1L2, CUEDC2, ASH1L, HMGCS2, MTX3, PHC3, BIVM, BTNL9, NLRP1, C17orf107, POLR1D, MAP7D1, PIM1, SH3PXD2B, SLC35F1, LCE3C, XAF1, SHISA6, SOX13, TTI1, CASKIN2, PAG1, MICU3, PRRG2,
ENHO, FOXE3, BUB3, CADPS, C19orf12, SLC20A2, BOLL, LMX1A, ENTPD7, CLIC5, NSFL1C, TNFRSF1B, ATP11A, APRT, ANKRD28, TRMT5, FXYD7, MMAB, NF2, KDM5A, DCAF4L2, ZNF275, HMGN5, KCNJ6, EXOC7,
CRTC1, ZNF526, SEL1L, BBIP1, UBE2L3, IGLL1, IDH3G, TK1, SPTLC1, SAMD9L, TAFA2, CLCN4, SFTPC, INSR, HEATR3, DNAL1, CACNA2D4, POMGNT1, PRR18, MACF1, LCE1A, TBC1D14, LINC02902, SYT13, CCND1,
KLHL18, TGOLN2, CSRNP3, MPP2, CERCAM, GBP6, PHACTR2, RALY, LIMK2, DCX, SAR1B, GABRG2, ADGRG2, MRPL19, RECQL5, P2RY8, ZDHHC9, RNF182, SP7, CAPN10, FSTL3, HIF3A, UBAC2, ULBP1, KCNAB2,
VPS39, USP29, CELF1, NUDT21, RGMB, PAX5, ZNF784, MLKL, TMEM184A, SETBP1, PGCKA1, OSBP, EBLN2, VSTM4, UBE3B, CELA3B, ELF2, PLVAP, LAMC1, KLF13, SH3PXD2A, CDC42EP2, LCN10, CYREN, PATE1,
PRR15L, PEPD, ZFP1, AMOTL1, MMS22L, THAP7, RBPMS, PRKD2, WDR36, PPP1R16B, STX6, RDH12, CCNB1IP1, TMEM182, PHC1, LCE5A, IL20RA, TAF9B, CCDC30, STX3, PCDH18, BTBD7, RIMKLB, CD93, CMKLR1,
PIP5K1A, C10orf105, N4BP1, GPR180, POLK, RCN1, PRMT6, SPSB1, GRIA1, PDP2, SLC5A7, DACT1, IL17RA, BRCA1, USP32, LAMC2, CCDC69, SLC25A37, DHX37, OPA3, TBK1, AQP1, LYNX1, KRT71, PDGFB,
CLIP2, IRGQ, POTEM, RPA1, CHRNB4, PSEN1, NDOR1, GATA2, LARP4, GATAD2B, KCNJ12, ODF2L, ISY1, PLA2G2F, TEK, PHF24, H4C15, ABCD1, MRPS18B, MEF2C, YJU2B, NAA38, FKBP5, RNF152, MUC17,
ZBTB33, LGSN, CBX7, NUP214, AP1S3, AGER, XKR8, EIF5A2, MEGF8, SAXO6, STUM, AMT, MFGE8, MAP3K13, ZBTB4, GPSM3, GFRA1, XKR7, ATXN1, STRN, SYT2, BCAN, CFL1, PNMA8B, CACNA1I,
H2BC5, ZNF875, ZNF708, ABLIM2, COMMD9, SCUBE2, SNW1, NR1I2, KIF1B, RNF175, ARNT2, FRZB, SRCIN1, ETV6, MAP3K3, CRCP, LRRC15, HS3ST4, TROAP, RPL27A, SELENOT, APRG1, BNIP1, TXLNA, ZNF146,
NPAS4, SEC14L1, S100A7A, ATMIN, GSG1, TRPM2, CYTH1, MACC1, FBXO45, IFITM10, ZNF22-AS1, WDR43, ASPH, EPHX2, TRPV3, ARHGAP26, FAM168A, ISOC2, SEMA7A, DCAF4, OAS3, CLXN, PRKCB, CAB39L, ERBB4,
SRSF1, FAM199X, FBXL16, GALNT6, SNX1, TRDMT1, PLGLB2, TVP23C-CDRT4, GIMAP5, HEATR1, CYP11B1, CDRT4, GLDN, MAPK14, DOCK5, STK35, GPR155, CSRNP2, SLAMF6, KRTAP5-8, KIAA0930, DHX33, USP14, MICOS10, TFAP2E,
CSF1R, SEC14L3, MED14, TSHZ3, TMEM80, CD274, KRI1, BRIP1, HNMT, ZNF215, PLEKHM1, DLG2, MYF6, CPNE1, PPME1, ADSS1, CCDC88C, VIPR1, SEPTIN4, C11orf58, DDX52, CELSR1, CDKN2B, CPNE2, UPP2,
FOSB, LY6E, CDC73, BNC2, MPPED2, GUCD1, ACHE, MRTFA, TEDC1, NDUFS1, ZNF618, MTAP, TRIM67, ABHD12, AGBL4, MXD4, ITGB1BP1, TUBB1, LAMTOR3, NEDD8, FAM110C, EMILIN3, CDS1, WDR47, GABRB3,
WFDC13, UBE2G1, SYNPO2, ADM2, POFUT3, NOVA1, SERPINF2, GLCE, PNPLA5, CRISPLD2, CRACD, CYP2U1, CCDC85C, VWA2, ATP2B1, UBA7, BAP1, MAU2, AHCYL1, IFT46, HNRNPA3, IL2RB, CCNY, SLC39A4, SCN8A,
CLLU1, ALS2, CBX5, TSPAN16, TUBB, NUTM2D, ERN2, BTN3A2, GAB3, CHD3, EIF4A1, CASP14, MAPDA, NEBL, ZNF407, SLC16A2, GDPD5, HSPA5, C11orf86, KLHL8, LZTR1, ATG5, CACNA1C, HPCAL4, ASGR2,
SOX2, CBLN3, COL5A3, POU2F3, TMEM150C, RHOT2, LMBR1L, THPO, GNAO1, KLF6, FSTL1, VASH1, GPC4, TACR1, DRC3, CCNF, EVPL, RAB22A, DENND2C, F11R, GIPC3, ANKFY1, THNSL2, AP3M2, KDM1A,
TSPAN1, CHRDL1, RAB21, PAK2, HLA-DMA, NOG, MKLN1, HOOK3, PAQR9, ANKRD23, C2orf68, KBTBD6, RERGL, PRDM16, FRMPD4, TUBGCP5, PEX6, MFSD12, PLD6, PRKAR1A, CPB1, FCGR2B, ZMPSTE24, JAKMIP2, MYCL,
OSGIN1, SLC41A1, KDSR, ILF3, RBFA, CRTAP, BST2, KCNA7, ZBTB40, CLYBL, CD200, DBH, ZNF862, ZNF280D, MTMR9, NSUN4, NRIP3, MLEC, TPRX1, LIMCH1, WBP1L, XK, DGCR2, LRRC27, EYS,
AHI1, HMCN1, DIPK1B, USP9X, CARINH, EDEM3, UGT3A1, ZNF512B, MESP1, CNTN2, CYP4V2, MTHFR, RAB36, PALM2AKAP2, DCUN1D1, SLC6A2, JADE2, OXNAD1, UCHL5, TCF3, DNAJC5G, ERCC8, KLHL29, ZNF787, CYFIP2,
KCNJ1, TNFRSF11B, FAM222A, DRC4, TTLL11, STAC, PGAP6, SUV39H2, INKA2, IST1, CDR2L, CD6, TAOK1, GALNT10, BNIP5, CACNA1E, AP1B1, PRKCI, PLEKHO2, PATE4, SLC25A22, PAPOLG, SRL, POLH, BRPF3,
RASGEF1B, ZFP91, ZNF24, PDE4C, KDM4C, SKI, MLPH, UBE2Z, SMOC1, VPS36, SORD, RASSF5, TENT5B, SHISA7, CDH17, MARCKS, ERC1, ZNF264, HES2, NKIRAS2, GPR83, PPP1R12B, EIF4E3, WWP2, PLIN5,
NEK5, FLOT1, MIER3, CDK3, GPRASP1, LIFR, COMMD2, IGLL5, PRR14L, LMOD1, RNGTT, GSTA4, TCHP, MYOM3, GINS4, CELSR3, ZNF26, HLA-DPA1, GEMIN7, KDM8, CCDC149, TRIM21, KLHL25, TRIM2, SNAP23,
SHC3, ZNF780B, C5orf15, TENT5C, TAF1L, PTGFRN, CHRNE, ESRP2, USP47, SHPK, MYLIP, HNF4G, IL16, PSAPL1, TMIGD2, PEA15, TMEM108, BCL2L13, SYNCRIP, NKX3-2, NEK9, CLCC1, SHISAL1, H2AJ, MAP7D2,
SFXN3, FAM222B, CCDC92, ANTXR2, PLD1, GPR82, KRT14, JAM3, EYA4, EDN3, ZNF793, RAB37, SLC7A14, SDC4, FECH, KLK15, SORBS1, CPLANE2, KPTN, PGAP1, ITIH6, OLIG1, TGM2, TRAK2, VANGL2,
PTPRE, TMEM179, RBM19, NOL3, PITPNA, RPAIN, CES2, CHRFAM7A, CHST11, KDELR1, SLC24A2, TMEM139, ZMYND11, CORO2B, C1QTNF2, IL17REL, BKGD, SH2D2A, MCRIP1, LRRC2, UPK1A, GTF3C5, CELF3, HOXB6, C2orf15,
GFAP, ITLN1, HUNK, LIF, C6orf136, ZNF765, SPRING1, SCRT2, MRPL11, COPZ2, PPP1R15B, SACK1F, CLDN19, HEY2, LARS2, TSPAN11, F10, MLXIPL, USP6, MEAF6, HIP1, NALF2, AQP5, FYCO1, P2RX5,
CD4, SIKE1, COL9A2, SOD2, MKRN1, SYT11, TSC1, SOCS4, PPEF1, HSDL1, SIAH3, ZNF10, PDE7B, PRDM2, AKNA, DLGAP2, PGPEP1, C22orf23, ARSD, SCD5, IRAK3, SLC44A2, LIMK1, FAM221B, NCKAP5,
PRKCA, IL11, NCAM1, HIC2, LTBP2, STEAP2, ANKLE2, SHPRH, SCN2A, RLIM, CELA3A, CDON, SUMO1, RAB11FIP4, TMEM120B, TTC17, GAMT, EXOC4, TRPM6, CNOT4, ASB2, NDRG1, C1QL3, SORT1, MEGF11,
CPN2, CD300LB, TRANK1, ICOSLG, ZBTB7A, PNPLA3, ROCK2, ELAVL1, KRTAP17-1, SMYD5, SMG9, GXYLT1, APLNR, SNRNP27, ZNF154, REEP6, EIF4EBP2, DDX18, GOLGA7, TSTD2, DTX3L, TRIM68, PHF14, ASF1B, SEC22A,
PCGF2, CLDN10, ADGRF5, FLRT2, STIM1, INAFM1, CALM3, SULT2A1, CAMK2A, NR2C2, CNPY4, FOXD2, ESYT2, CELF5, SLC12A6, UBE2H, ZNF501, GPR173, CYP19A1, SMC1A, GRAP, CNOT8, CEP85, GNPDA1, VEGFA,
ZNF561, CHCHD7, OGN, SLC9A8, SP1, IL22RA2, DOCK8, KLF11, SNX27, MRRF, SURF6, FAM153B, CIDEB, SYNGR1, CXCL9, RPS6KA1, RNASE2, NEURL1, LILRA6, ZNF850, C1orf226, GPR107, LAMA4, UTP14C, ZC3H14,
FXYD6, CHD5, RAB6B, RAB3B, FIGNL2, TINAGL1, DCLK1, INTS9, HOXB13, CYSLTR2, ITGAL, ZNF232, EPS8L3, EMILIN1, TRAF5, PYCR1, NLE1, IKZF1, SLC12A4, GNPNAT1, NUTM2A, ZNHIT6, MISP, SETD5, CACNA1A,
TSPAN9, ERP44, MECP2, POLR2C, DBF4, GRM5, ABL2, B3GNT9, MCC, DEF6, CHAC1, REPIN1, GJC1, PAX8, GIMAP2, USP13, PPIE, BLOC1S3, FAM20A, RASL12, SPECC1L, F2RL3, CZIB, FZD1, DEDD2,
ABCF1, SLA2, KLF8, ZNRF1, CLIP3, ECHDC2, TNK1, ARL17A, AQP7, MGLL, OPHN1, RIMS3, HTT, FGD4, DDIT4L, PLEKHG4B, TFEC, CAVIN1, TNFSF14, SLC39A2, SELENOI, SUMF1, HPS4, STC2, ZNF786,
UBQLNL, SH3TC2, LONP1, TRH, SLC36A2, LIMD1, SPACA7, ODAD3, AGO1, RNF4, RFFL, KSR2, NCAN, MRPS2, DOCK8-AS1, C1QTNF1, C8orf82, APH1A, PEAK1, KSR1, SDHAF2, FGD6, INTS3, DPY19L4, SP8,
ZBTB21, LILRA2, RDH8, ARTN, SGCD, EHF, GRIN2A, HPCAL1, BOC, CENPL, ZNF148, IGF2BP1, CNKSR3, CHRNA7, TMEM231, H4C14, RASSF2, HSP90B1, ELP5, GNE, NUTM2G, PAQR3, FBXO41, RNMT, NPTX1,
GOSR1, KALRN, AP3D1, CYP11B2, SVOP, GRSF1, CCNJL, CRB2, ECHDC1, ST8SIA3, ZNF266, NNT, SPEG, DBT, SFT2D3, IGSF9B, PIK3R5, EHMT2, NDE1, DENND11, CCL17, RNASE3, ARHGEF18, NKX2-5, DUSP9,
ZNF518B, PAX1, TSSK6, ZNF652, DNAJC11, LYRM7, CD2BP2, TRARG1, GOSR2, CTF1, SMARCE1, MYO19, PBRM1, FEV, ZFP14, CEACAM7, SRR, VANGL1, SKP1, PEX2, CFLAR, FBXO2, IKBKE, CRTC3, KCNA5,
SRRM4, NR4A3, TSPYL4, GAP43, UNKL, FANK1, GPR4, PLXNA1, TP53INP2, VSIG2, ADAMTSL1, ZDHHC5, GALNT12, POU2F1, FANCC, DCTN4, NPC1L1, GPAT4, TMED2, SZRD1, CNNM4, UMPS, MAP7D3, PTGIR, CNNM2,
CHLSN, SYNDIG1, ILDR2, ZNF780A, RGCC, TTPAL, SRXN1, CRAMP1, KLHL22, RPGR, LONRF2, RNF41, LMCD1, KCNJ5, DHTKD1, CCNG2, HCAR1, ABCG4, JRK, PNPLA4, CDK12, DNAJB5, NKD1, C10orf71, ADAMTS2,
ZNF562, PARM1, FGF23, NTRK3, TUFM, METTL21A, KPNA6, MOCS1, HSD11B2, MID1, TFDP2, NPTXR, CD47, ETS1, PRR29, SAP30BP, CNGA2, DENND5B, HP1BP3, PNKD, NSD2, ANKRD34C, SPAG9, MRPL30, F8,
OR4A5, GPR6, ATN1, ENO2, SLC25A23, PLAGL2, SZT2, GRIA4, ARHGEF11, WNK4, SHISA4, ABHD15, HYCC1, MAB21L3, PDE12, ST3GAL1, PROP1, BAHD1, PPTC7, RASA4, GRIP2, SLFN5, GTF3C2, KBTBD4, CHRNA2,
FZD7, CYCSP5, EPN3, SP2, OVOL1, STARD8, HEATR6, SMIM12, SORCS1, RFC3, PRMT2, DCUN1D5, ZDHHC3, DIO2, VPS26C, CD83, KMO, CLDN18, CD55, UNC119, HNRNPA0, DHX35, KIF20B, TP53I11, UCP2,
PANK1, CDK18, PSMD14, BABAM1, HTR2C, SERPINA6, P2RX6, GPX6, GPX1, RAB11FIP5, ALKBH1, EPHA7, PPM1F, AMPD2, MAGEA5P, NAPG, SUSD6, PPARA, TOMM20, MTMR12, SCML4, MAVS, SRSF12, TTC28, IQCH,
CNP, ZNF169, RGMA, RFNG, UVRAG, ENKUR, DPYSL5, SLC25A32, ANKRD26, BOK, ZDHHC18, BAALC, AGFG1, ETNK2, KCNN3, KCTD17, ONECUT2, RNASEH2C, KRT74, SMYD1, CYTIP, VPS13C, STARD10, GRAPL, TENM4,
WEE2, PADI4, HMGA1, FPR3, COG5, SENP1, IBA57, ARHGAP42, TNFRSF8, TFCP2L1, SFN, AASS, PLGLB1, FBXO32, MMP1, ZEB2, F13A1, MSRB3, TFAP2B
